Set: Optic Neuritis
Species: Homo sapiens
Database: Harmonizome dataset CTD Gene-Disease Associations
Description: An optic nerve disease that results_in inflammation located_in optic nerve which may cause a complete or partial loss of vision. (Human Disease Ontology, DOID_1210)
Link: http://ctdbase.org/detail.go?type=disease&acc=MESH:D009902
Set type: disease
Association: gene-disease associations by manual literature curation
Measurement: association by literature curation

Genes (16):
- CASP3 (caspase 3)
- CAT (catalase)
- TNF (tumor necrosis factor)
- CYP3A4 (cytochrome P450 family 3 subfamily A member 4)
- ABCB1 (ATP binding cassette subfamily B member 1)
- IL6 (interleukin 6)
- RHPN2 (rhophilin Rho GTPase binding protein 2)
- SOD2 (superoxide dismutase 2)
- PARP1 (poly(ADP-ribose) polymerase 1)
- TAGLN (transgelin)
- CTSL (cathepsin L)
- PRL (prolactin)
- CEBPD (CCAAT enhancer binding protein delta)
- CCL2 (C-C motif chemokine ligand 2)
- ABCC1 (ATP binding cassette subfamily C member 1 (ABCC1 blood group))
- KRT8 (keratin 8)
